# ion channel inhibitor activity

Organism: Xenopus tropicalis
Source: Gene Ontology annotations
Aspect: molecular function
Evidence codes: IBA biological aspect of ancestor

Binds to and stops, prevents, or reduces the activity of an ion channel.

Genes annotated directly: enables, IBA (4):
- stom (stomatin)
- stoml1 (stomatin like 1)
- stoml3 (stomatin like 3)
- stoml4 (stomatin like 4)

Further genes annotated to more specific terms (10):
LOC101730999, mcub, nedd4l, scn1b, scn3b, slc30a1, wnk1, wnk2, wnk3, wnk4

Identifier: GO:0008200
Parent terms: is a channel inhibitor activity; is a ion channel regulator activity
Child terms with annotated genes: calcium channel inhibitor activity (3); potassium channel inhibitor activity (4); sodium channel inhibitor activity (3)
